Gene list: Keratinocyte Progenitor cell:Skin
Species: Homo sapiens
Database: Enrichr library CellMarker Augmented 2021
Set type: marker genes of a cell type
Resource: http://biocc.hrbmu.edu.cn/CellMarker/

Genes (100):
- ABCA8 (ATP binding cassette subfamily A member 8)
- ABCG2 (ATP binding cassette subfamily G member 2 (JR blood group))
- ABI3BP (ABI family member 3 binding protein)
- ACVRL1 (activin A receptor like type 1)
- ADGRF5 (adhesion G protein-coupled receptor F5)
- ADGRL4 (adhesion G protein-coupled receptor L4)
- ADH1B (alcohol dehydrogenase 1B (class I), beta polypeptide)
- ADIRF (adipogenesis regulatory factor)
- ANO1 (anoctamin 1)
- APLNR (apelin receptor)
- APOD (apolipoprotein D)
- AQP1 (aquaporin 1 (Colton blood group))
- ARHGEF15 (Rho guanine nucleotide exchange factor 15)
- ARHGEF37 (Rho guanine nucleotide exchange factor 37)
- ASPN (asporin)
- BCL6B (BCL6B transcription repressor)
- C1QB (complement C1q B chain)
- C1QC (complement C1q C chain)
- C1R (complement C1r)
- C1S (complement C1s)
- C3 (complement C3)
- C7 (complement C7)
- CALCRL (calcitonin receptor like receptor)
- CALML3 (calmodulin like 3)
- CCL14 (C-C motif chemokine ligand 14)
- CCL21 (C-C motif chemokine ligand 21)
- CD34 (CD34 molecule)
- CDH5 (cadherin 5)
- CFH (complement factor H)
- CLCA2 (chloride channel accessory 2)
- CLEC14A (C-type lectin domain containing 14A)
- COX4I2 (cytochrome c oxidase subunit 4I2)
- CXCL14 (C-X-C motif chemokine ligand 14)
- DCN (decorin)
- DPT (dermatopontin)
- ECM2 (extracellular matrix protein 2)
- ECSCR (endothelial cell surface expressed chemotaxis and apoptosis regulator)
- EFEMP1 (EGF-like fibulin extracellular matrix protein 1)
- EMCN (endomucin)
- EMP1 (epithelial membrane protein 1)
- EPAS1 (endothelial PAS domain protein 1)
- ERG (ETS transcription factor ERG)
- FABP4 (fatty acid binding protein 4)
- FGD5 (FYVE, RhoGEF and PH domain containing 5)
- FHL5 (four and a half LIM domains 5)
- FMO2 (flavin containing dimethylaniline monoxygenase 2)
- FMOD (fibromodulin)
- GIPC2 (GIPC PDZ domain containing family member 2)
- GJA4 (gap junction protein alpha 4)
- GJA5 (gap junction protein alpha 5)
- GPIHBP1 (glycosylphosphatidylinositol anchored high density lipoprotein binding protein 1)
- HPGDS (hematopoietic prostaglandin D synthase)
- IFI27 (interferon alpha inducible protein 27)
- IGFBP7 (insulin like growth factor binding protein 7)
- IL33 (interleukin 33)
- ITGB4 (integrin subunit beta 4)
- ITGB6 (integrin subunit beta 6)
- KDR (kinase insert domain receptor)
- LYVE1 (lymphatic vessel endothelial hyaluronan receptor 1)
- MAST4 (microtubule associated serine/threonine kinase family member 4)
- MGP (matrix Gla protein)
- MMP28 (matrix metallopeptidase 28)
- MMRN2 (multimerin 2)
- MRC1 (mannose receptor C-type 1)
- MYCT1 (MYC target 1)
- MYH11 (myosin heavy chain 11)
- NOTCH4 (notch receptor 4)
- OMD (osteomodulin)
- PALMD (palmdelphin)
- PLA2R1 (phospholipase A2 receptor 1)
- PLSCR4 (phospholipid scramblase 4)
- PLVAP (plasmalemma vesicle associated protein)
- PTPRB (protein tyrosine phosphatase receptor type B)
- RAMP3 (receptor activity modifying protein 3)
- REM1 (RRAD and GEM like GTPase 1)
- RERGL (RERG like)
- RNASE1 (ribonuclease A family member 1, pancreatic)
- ROBO4 (roundabout guidance receptor 4)
- SCARA5 (scavenger receptor class A member 5)
- SELE (selectin E)
- SHE (Src homology 2 domain containing E)
- SLC10A6 (solute carrier family 10 member 6)
- SLC22A3 (solute carrier family 22 member 3)
- SLCO2A1 (solute carrier organic anion transporter family member 2A1)
- SLCO2B1 (solute carrier organic anion transporter family member 2B1)
- SOX17 (SRY-box transcription factor 17)
- SOX7 (SRY-box transcription factor 7)
- SPARCL1 (SPARC like 1)
- SYNPO (synaptopodin)
- SYNPO2 (synaptopodin 2)
- TDRD10 (tudor domain containing 10)
- TEK (TEK receptor tyrosine kinase)
- TIE1 (tyrosine kinase with immunoglobulin like and EGF like domains 1)
- TIMP3 (TIMP metallopeptidase inhibitor 3)
- TINAGL1 (tubulointerstitial nephritis antigen like 1)
- TLR3 (toll like receptor 3)
- TM4SF1 (transmembrane 4 L six family member 1)
- TM4SF18 (transmembrane 4 L six family member 18)
- TP63 (tumor protein p63)
- VWF (von Willebrand factor)
